Organism: Gallus gallus
Source: Gene Ontology annotations
Aspect: biological process
Evidence codes: IEA electronic annotation

Genes annotated directly: involved in, IEA (6):
PTBP3, RPS26, ANGEL2, PTBP1, PTBP2, RPS13

Further genes annotated to more specific terms (7):
- C1QBP (complement C1q binding protein)
- LOC420965 (poly(rC) binding protein 2)
- PCBP4 (poly(rC) binding protein 4)
- RBM20 (RNA binding motif protein 20)
- RNPS1 (RNA binding protein with serine rich domain 1)
- SRSF10
- SRSF6

GO term: negative regulation of RNA splicing
Any process that stops, prevents, or reduces the frequency, rate or extent of RNA splicing.
Identifier: GO:0033119
Parent terms: is a negative regulation of gene expression; is a regulation of RNA splicing
Regulates: negatively regulates RNA splicing
Child terms with annotated genes: negative regulation of mRNA splicing, via spliceosome (8)
